Gene list: PMC6034857 F10
Species: Homo sapiens
Database: Enrichr library PFOCR Pathways 2023
Study: PMC6034857
Set type: genes read from a pathway figure of a published paper
Resource: https://pfocr.wikipathways.org/

Genes (12):
BAD BCR CD19 EBP MDM2 MTOR PTEN RBL2 RHEB RXRA SYK TSC2
